Reduced leukocyte alpha-mannosidase activity
Homo sapiens, Human Phenotype Ontology gene annotations

Concentration or activity of an alpha-mannosidase as measured in leukocytes is below the limits of normal.

Identifier: HP:4000190
Parent terms: is a Abnormal leukocyte enzyme concentration or activity

Genes with this phenotype in their diseases (1):
- MAN2B1 (mannosidase alpha class 2B member 1): alpha-mannosidosis (OMIM:248500)
